Organism: Mus musculus
Source: miEAA, miRWalk GO mature

microRNAs (10):
mmu-miR-324-3p mmu-miR-181a-5p mmu-miR-15a-5p mmu-miR-301b-3p mmu-miR-9-5p mmu-miR-340-5p mmu-miR-96-5p mmu-miR-758-3p mmu-miR-7b-5p mmu-miR-223-3p

microRNA set: GO0042470 melanosome
